Organism: Homo sapiens
Source: GenCC gene-disease validity submissions

Genes (1):
- VPS16 (VPS16 core subunit of CORVET and HOPS complexes): strong (autosomal dominant, Labcorp Genetics (formerly Invitae)) PMID:27174565 PMID:32808683; limited (autosomal recessive, Labcorp Genetics (formerly Invitae)) PMID:27174565; strong (autosomal dominant, PanelApp Australia) PMID:32808683 PMID:33938619

Disease: dystonia 30
Identifier: MONDO:0025691
